GO term: dUMP biosynthetic process
Species: Nakaseomyces glabratus CBS 138
Database: Gene Ontology annotations
Description: The chemical reactions and pathways resulting in the formation of dUMP, deoxyuridine monophosphate (2'-deoxyuridine 5'-phosphate).
Identifier: GO:0006226
Synonyms: dUMP anabolism; dUMP biosynthesis; dUMP formation; dUMP synthesis
Parent terms: is a pyrimidine deoxyribonucleoside monophosphate biosynthetic process; is a pyrimidine deoxyribonucleotide biosynthetic process; is a dUMP metabolic process
Aspect: biological process
Evidence codes: IEA electronic annotation

Genes annotated directly (1):
- CAGL0L09581g: acts upstream of or within, IEA
